# Rifampicin

Organism: Homo sapiens
Source: DSigDB
Evidence: approved drug, ChEMBL activity

Targets (6):
- CYP1A2 (cytochrome P450 family 1 subfamily A member 2)
- CYP2C19 (cytochrome P450 family 2 subfamily C member 19)
- CYP2C9 (cytochrome P450 family 2 subfamily C member 9)
- CYP2D6 (cytochrome P450 family 2 subfamily D member 6 (gene/pseudogene))
- CYP3A4 (cytochrome P450 family 3 subfamily A member 4)
- NR1I2 (nuclear receptor subfamily 1 group I member 2)
